Gene list: phospholipid scramblase activity (GO:0017128)
Species: Caenorhabditis elegans
Database: WormEnrichr library Coexpression Predicted GO Molecular Function 2018
Set type: genes predicted for the term from their co-expression with genes already linked to it

Genes (197):
ZK622.1, cal-2, best-26, C55B7.10, Y39G8C.2, ZK945.8, K07A3.3, R05H5.4, C34B2.3, acl-13, C10G11.8, W02B12.12, ZC581.2, best-11, fog-3, ZK596.2, C50F4.10, Y106G6D.4, M7.7, scrm-5, ZC581.7, B0207.7, kin-26, wht-4, wht-6,
best-25, Y92H12A.2, mib-1, Y52D5A.2, C27A7.5, F59A6.4, Y43C5B.2, K06H7.8, fer-1, C55C3.8, marc-1, spe-21, anp-1, clp-6, gskl-2, marc-2, C08F8.6, C06A8.6, C09B9.85, ttbk-2.2, nkb-2, W03G9.5, F36H12.9, cyn-2, tag-344,
ZK507.3, ttbk-2.1, ben-1, T05C12.1, C26E6.1, obr-2, kin-35, Y47G6A.13, hecw-1, C14A4.13, rnh-1.1, cpb-2, F26E4.5, nape-2, C52E4.7, ant-1.3, F23C8.7, C50H2.7, clp-3, spe-8, cbs-2, kin-21, htas-1, T25B9.4, C56A3.8,
T19D12.5, ZK507.1, ssp-19, cysl-4, ZK354.2, Y69F12A.1, Y71G12B.27, best-6, spe-6, T05F1.8, hasp-2, C05C12.1, B0218.5, T15B12.2, F59A3.8, R13H9.6, tag-191, C18H7.4, F53A2.11, klp-17, elo-8, Y69E1A.3, tag-314, exl-1, C09D4.3,
wht-8, C27D8.1, Y44A6D.5, ZK354.6, scrm-7, aqp-3, K09E4.1, frk-1, K11C4.1, Y116A8C.24, spe-44, C03C10.2, ant-1.4, twk-37, ubc-24, mctp-1, C35E7.10, Y73B6A.1, cdc-25.4, ZK666.8, scrm-8, spe-41, glna-3, B0524.2, F57B9.8,
kin-5, nte-2, uggt-2, kin-14, D2045.5, pck-3, C56G2.5, abt-1, mps-3, Y38H8A.4, C49C8.1, ttbk-8.1, T25B9.5, T11F8.4, Y71F9AL.2, F22B3.8, phy-3, T06C10.3, dot-1.3, scrm-6, F21F3.2, C25A8.5, his-70, C28A5.6, ZK177.2,
Y106G6E.1, Y71G12B.17, C14C10.1, T05A7.6, R11E3.1, paf-1, M05D6.1, spe-55, spe-4, Y65B4A.9, F23C8.8, kmo-2, elo-7, D2024.1, wht-5, W01B6.5, F26A1.4, dhhc-12, best-10, F38E1.3, C55C3.4, C33F10.12, F37A4.5, F26A1.3, F35C11.3,
ttbk-8.2, acdh-8, F33D11.7, W06F12.3, W03A5.1, catp-4, F53C3.1, C27D6.11, sulp-6, abt-5, T09B4.7, spe-10, R10D12.10, ZK970.8, F25F2.1, K09B11.5, kin-24, F32B4.2, H05L14.1, F41G3.5, T21G5.1, best-12
